Organism: Homo sapiens
Source: Enrichr library Rummagene signatures
Set type: gene sets mined from supplementary tables of open-access papers
Resource: https://rummagene.com/

Labelled up (11):
CCL2, HAS2, FOSL2, TIPARP, MCL1, EGR1, KLF6, SIK1, ERRFI1, NR4A1, TRIB1

Gene list: PMC8247203-12894 2021 856 MOESM1 ESM.docx-1-Up-regulated Genes Good Prognosis HR 1 Quadratic Down Genes 3
Study: PMC8247203
